Transcription factor: CUX1 (cut like homeobox 1)
Species: Homo sapiens
Database: ChEA3 tissue library, circulatory
Content: genes co-expressed with the factor in samples of this tissue

Co-expressed genes (298):
TEAD1, SPEG, GLIS3, GSE1, PALLD, TNS1, BMPR1A, SLC41A1, YAP1, GATA6, DENND2B, ADAMTSL4, ZHX3, PCSK7, LAMA2, GPR135, VLDLR, C1QTNF1, FAM8A1, RBPMS, ZCCHC24, SH3PXD2A, NIBAN1, SNX33, PCDHGA7,
CCDC8, TEAD3, COL1A2, MRAS, SIK3, AOPEP, LMO7, PPP3CB, FAM168A, HIVEP2, COL3A1, HEG1, IL17RD, TRIB2, PRKG1, THBS2, NFIX, AMMECR1, ARHGEF40, LMCD1, PACS1, PKNOX2, CEBPD, PALM2AKAP2, OSMR,
SLC20A2, STXBP6, SOCS7, TMEM131, RHOQ, EMILIN1, GATA4, COL6A3, ENAH, LGALS3BP, CAMK2D, PPP1R3C, TPM1, LRP1, UST, FRS2, PCDHGA2, DIP2C, C3, COL16A1, ALPK2, ARHGAP42, FHOD3, ALDH1L2, NEXN,
ADAMTS2, SAMTOR, SLCO3A1, PKD2, SSH1, ZHX2, GAREM1, TSHZ3, FNDC5, BAG2, TCTN1, MFGE8, PBX1, PEAK1, ARHGAP35, PPFIA4, MAML2, GSTM2, EDNRA, PKD1, NF1, FBN1, ARNT, CLIP4, PRKAB2,
CYBRD1, MRC2, RASAL2, IRS1, PTGIS, COL1A1, FSTL1, HSPA12A, HIF1AN, IL1R1, ARHGEF25, ZNF558, VWA8, BEND6, AEBP1, AGAP1, SLC39A14, MSRB3, GRAMD2B, RHBDD1, TLN2, CAP2, SLAIN2, KIAA1614, SIDT2,
CCDC80, VCAN, BCL6, TNS3, OBSL1, PCNX1, IL1RAP, TPD52L1, ATXN1, COL4A4, PCDHGB3, SARM1, SLC2A10, JPH2, DACT1, PCDHGB1, NPIPA1, ASS1, HSPB8, ATP2A2, IGIP, LMO4, UNC5B, SOCS5, ITGA11,
POPDC1, UTP14C, FBLN5, ARHGAP5, DACT3, CSDC2, PKDCC, PLEKHA2, ABAT, CDC14B, CYP2A6, PDLIM3, SMIM14, C6orf89, COL5A2, ARHGEF10L, KCNJ9, AP3S2, TAPT1, PTGDS, DNAH10OS, C1orf198, COL6A2, RAB9B, CLMP,
C1R, AKT2, MYO18A, PCGF5, CTBS, TUBE1, SLC25A36, CDK14, BIVM, ZFPM2, SLC4A4, B3GNT9, ADCY7, RECK, COL5A1, ADCY6, PAM, LGR4, METTL24, FHL1, TENT5A, LHFPL6, SNX30, CALD1, PREPL,
PDE4DIP, L3HYPDH, BACE1, ANTXR1, SERPINE2, AGL, GPC6, MINDY2, PCDHGB2, RUNX1, MBOAT2, ADAMTSL5, GLI2, CNN1, DDR2, ZKSCAN8, ZNF275, EVC, TMEM8B, TENM2, DYRK2, SLC2A13, IQSEC1, KDM4C, DPY19L3,
KANK2, MICU3, LMOD1, SDC3, CACNA1C, LOXL1, CREB3L1, TAGLN, PDLIM5, CLDN12, GFPT1, ZNF655, TSKU, JDP2, ZNF334, FGF1, SMARCD3, CTIF, SSPN, UGP2, NR3C1, MN1, MAP4, CHPF, TGFBR1,
HAND2, EDIL3, FAT1, PCDHGC3, MXI1, MSC, SEMA5A, BCL9L, ZNF605, SEZ6L2, ATP13A3, KCNT2, PCDHGA3, VASN, PRCD, PPIEL, TPTEP1, PLA2G12A, PPM1A, MEIS2, PID1, PLAGL1, SIPA1L1, ROR1, ZNF528,
CYP2A7, KCNJ8, NT5C2, SPRED2, PROS1, CDH2, PCBP3, MECP2, C1S, ITGA1, PTPN21, COL6A1, ZMIZ1, ALDH3B1, ESYT2, LMBRD2, LNPK, ADM2, SLC16A2, SYNPO2, MYOCD, MEIS3, FGF11
